Gene set: dimensions
Species: Homo sapiens
Database: Harmonizome dataset GeneRIF Biological Term Annotations
Set type: biological term
Association: gene-biological term associations from literature-supported statements describing functions of genes
Measurement: association by literature curation

Genes (31):
- ACTN3 (actinin alpha 3)
- APP (amyloid beta precursor protein)
- CALY (calcyon neuron specific vesicular protein)
- CENPA (centromere protein A)
- CFTR (CF transmembrane conductance regulator)
- COMT (catechol-O-methyltransferase)
- CRP (C-reactive protein)
- CXCL10 (C-X-C motif chemokine ligand 10)
- CXCL11 (C-X-C motif chemokine ligand 11)
- DBH (dopamine beta-hydroxylase)
- HLA-C (major histocompatibility complex, class I, C)
- HTR2A (5-hydroxytryptamine receptor 2A)
- IGF1 (insulin like growth factor 1)
- IL6 (interleukin 6)
- KIR2DL1 (killer cell immunoglobulin like receptor, two Ig domains and long cytoplasmic tail 1)
- KLRK1 (killer cell lectin like receptor K1)
- LRP5 (LDL receptor related protein 5)
- MC3R (melanocortin 3 receptor)
- MICA (MHC class I polypeptide-related sequence A)
- MTHFR (methylenetetrahydrofolate reductase)
- NOS1AP (nitric oxide synthase 1 adaptor protein)
- NPPB (natriuretic peptide B)
- OPRM1 (opioid receptor mu 1)
- P2RX7 (purinergic receptor P2X 7)
- PADI2 (peptidyl arginine deiminase 2)
- PAX9 (paired box 9)
- PTPRM (protein tyrosine phosphatase receptor type M)
- SAA1 (serum amyloid A1)
- SLC6A4 (solute carrier family 6 member 4)
- SNAP25 (synaptosome associated protein 25)
- VWF (von Willebrand factor)
